# establishment or maintenance of actin cytoskeleton polarity

Organism: Macaca mulatta
Source: Gene Ontology annotations
Aspect: biological process
Evidence codes: IEA electronic annotation

Any cellular process that results in the specification, formation or maintenance of polarized actin-based cytoskeletal structures.

Genes annotated directly (1):
- ARHGAP35 (Rho GTPase activating protein 35): involved in, IEA

Identifier: GO:0030950
Parent terms: is a actin cytoskeleton organization; is a establishment or maintenance of cytoskeleton polarity
